Gene set: Human Inh L5-6 SST KLHL1
Species: Homo sapiens
Database: Enrichr library Allen Brain Atlas 10x scRNA 2021
Set type: marker genes of a cell type
Resource: https://portal.brain-map.org/

Up-regulated or higher (40):
MID1 RAP1B LOC101929667 TSPYL2 RAB8B MRFAP1 CCDC136 SMC2 PPP2CB SPATA13 EVA1C BLM LOC105370133 LINC01138 SOD1 VSTM2L NAP1L3 KLHL1 RPL13 ARX CCDC148 RPL10 SGTB DNAJC10 STAT5B
EXD3 IVNS1ABP RAB23 ENOX2 DYNC1LI1 RAB27A CEP70 BAIAP3 HPS3 GXYLT2 TBL1X TMEM47 TMEM87B HACD1 SRP14

Down-regulated or lower (28):
ARAP2, CAMK4, CLVS1, CNTN4, COBL, DGKB, DMD, ESRRG, FAR2, GABRA1, GABRB2, GUCY1A2, HECW1, KCNH1, KCNT2, LIN7A, LINGO2, LRRC4C, NYAP2, PPM1H, PRKCA, PTPRE, RIMBP2, SH3RF3, SMARCA2,
SRRM4, TTC39C, ZEB1
